GO term: positive regulation of glucose mediated signaling pathway
Species: Bos taurus
Database: Gene Ontology annotations
Description: Any process that activates or increases the frequency, rate or extent of glucose mediated signaling pathway.
Identifier: GO:1902661
Synonyms: positive regulation of glucose mediated signalling; up regulation of glucose mediated signaling pathway; up regulation of glucose mediated signalling; up-regulation of glucose mediated signaling pathway; up-regulation of glucose mediated signalling; upregulation of glucose mediated signaling pathway
Parent terms: is a positive regulation of signal transduction; is a regulation of glucose mediated signaling pathway
Regulates: positively regulates glucose mediated signaling pathway
Aspect: biological process
Evidence codes: IEA electronic annotation

Genes annotated directly (3):
- PIH1D1 (PIH1 domain containing 1): involved in, IEA
- SMARCA4 (SWI/SNF related, matrix associated, actin dependent regulator of chromatin, subfamily a, member 4): involved in, IEA
- SMARCB1 (SWI/SNF related, matrix associated, actin dependent regulator of chromatin, subfamily b, member 1): involved in, IEA
